Abnormality of the ulna
Homo sapiens, DisGeNET, all sources

UMLS: C4025662
Class: Anatomical Abnormality

Score 0.1 to 0.3 (14):
AGA BMPR1B BRAF FLNB KRAS PITX1 MAP2K1 MAP2K2 REV3L SHOX TGFB1 GDF5 MACROH2A1 PLXND1
